Isobutanol
Homo sapiens, Harmonizome dataset HMDB Metabolites of Enzymes

An alkyl alcohol that is propan-1-ol substituted by a methyl group at position 2. (Chemical Entities of Biological Interest Ontology, CHEBI_46645)

Link: http://www.hmdb.ca/metabolites/HMDB06006
Set type: metabolite
Association: protein-metabolite associations by manual literature curation
Measurement: association by literature curation

Genes (33):
GUSB PTGR3 ADH1B ADHFE1 AWAT2 VAT1 ALPG KL VAT1L PXYLP1 ALPL SULT2B1 MECR LRAT PON3 ALDH1B1 ADH6 NR1I3 PON1 FUCA2 AKR1A1 ADH4 PON2 ACP4 SORD
ALPI ACP2 TP53I3 ADH1A CES5A FAR2 RTN4IP1 ACP5
